Organism: Homo sapiens
Source: KEA3, STRING.bind library
Content: physical partners from STRING

Interacting proteins (13):
- PDZD2 (PDZ domain containing 2)
- PATJ (PATJ crumbs cell polarity complex component)
- SGK3 (serum/glucocorticoid regulated kinase family member 3)
- LNX1 (ligand of numb-protein X 1)
- BIRC6 (baculoviral IAP repeat containing 6)
- BDNF (brain derived neurotrophic factor)
- MAGI3 (membrane associated guanylate kinase, WW and PDZ domain containing 3)
- FYN (FYN proto-oncogene, Src family tyrosine kinase)
- DLG5 (discs large MAGUK scaffold protein 5)
- IGDCC3 (immunoglobulin superfamily DCC subclass member 3)
- A1BG-AS1 (A1BG antisense RNA 1)
- CASK (calcium/calmodulin dependent serine protein kinase)
- GRID2IP (Grid2 interacting protein)

Kinase: TYRO3 (TYRO3 protein tyrosine kinase)
